Transcription factor: Rai1 (retinoic acid induced 1)
Species: Mus musculus
Database: TransmiR v3, ChIP-seq

Level 1: binding at a predicted promoter (17):
- mmu-mir-101c
- mmu-mir-12179
- mmu-mir-12197
- mmu-mir-1271
- mmu-mir-1893
- mmu-mir-1902
- mmu-mir-1b
- mmu-mir-3084-2
- mmu-mir-326
- mmu-mir-3473b
- mmu-mir-3969
- mmu-mir-6374
- mmu-mir-688
- mmu-mir-6921
- mmu-mir-6922
- mmu-mir-6928
- mmu-mir-7019

Level 2: binding at a promoter supported by high-throughput data (13):
mmu-mir-6905, mmu-mir-3060, mmu-mir-3535, mmu-mir-7674, mmu-mir-761, mmu-mir-7068, mmu-mir-6947, mmu-mir-6371, mmu-mir-6900, mmu-mir-698, mmu-mir-7a-1, mmu-mir-103-1, mmu-mir-7219
